surfactant homeostasis
Homo sapiens, Harmonizome dataset GO Biological Process Annotations 2025

Any process involved in the maintenance of a steady-state level of the surface-active lipoprotein mixture which coats the alveoli. (Gene Ontology, GO_0043129)

Link: http://amigo.geneontology.org/amigo/term/GO:0043129
Set type: biological process
Association: gene-biological process associations from curated gene annotations
Measurement: association by literature curation

Genes (11):
ABCA3, BPIFA1, CTSH, MBL2, NAPSA, OAS1, RCN3, SFTPD, TMEM63A, TMEM63B, VEGFA
